Gene set: BL5316 (POLI)
Species: Homo sapiens
Database: Harmonizome dataset NURSA Protein Complexes
Set type: protein complex
Association: protein-protein complex associations by identification of protein in complex recovered using IP-MS
Measurement: protein complex by immuno-precipitation followed by mass spectrometry

Genes (89):
BDP1, PAGR1, FLNA, CNOT1, HSP90AB1, HAUS1, DDX39A, HSPB1, HAUS4, IMPDH2, XRCC6, SPATA31F1, ANKFY1, RALBP1, HSPA1L, MYH9, DCD, FHL3, GCN1, TUBA1C, PCBP1, PSMD11, PCBP2, HAUS6, LMNA,
HSPA5, EPRS1, CCT2, TUBA3E, HDAC1, PUF60, NDRG1, IQGAP1, LAMC2, MYO18A, HSPA2, HTR3E, KIF11, KNSTRN, EEF1A1, POLI, HAUS5, CCT7, HAUS7, HSP90AA1, TUBB4B, HSPA1B, PAXIP1, TUBB2A, IRF2BP2,
OSBP, CAPNS1, HAUS2, DDB1, IRF2BP1, EIF4A2, CAND1, PSMD3, RFC2, ACTG2, PSMC1, PSMC5, TUBB6, HNRNPK, CCT5, ACTG1, RPLP0, FEN1, NUDC, UBA52, PSMD2, PARP1, GTF2I, AHSA1, EEF1A2,
PSMC2, ANXA2, HSPA6, HNRNPU, NUCLEOLIN, REPS1, XPO1, PSMC6, CCT8, TPI1, MYH11, FASN, TUBB, HSPA8
